Organism: Danio rerio
Source: Gene Ontology annotations
Aspect: biological process
Evidence codes: ISS sequence or structural similarity

Genes annotated directly (1):
- sh3rf1 (SH3 domain containing ring finger 1): involved in, ISS

Further genes annotated to more specific terms (4):
- loxl3b (lysyl oxidase like 3b)
- brd4 (bromodomain containing 4)
- opa1 (OPA1 mitochondrial dynamin like GTPase)
- loxl3a (lysyl oxidase like 3a)

GO term: regulation of CD4-positive, alpha-beta T cell differentiation
Any process that modulates the frequency, rate, or extent of CD4-positive, alpha-beta T cell differentiation.
Identifier: GO:0043370
Synonyms: regulation of CD4-positive T lymphocyte differentiation; regulation of CD4-positive T-cell differentiation; regulation of CD4-positive T-lymphocyte differentiation; regulation of CD4-positive, alpha beta T cell differentiation; regulation of CD4-positive, alpha beta T lymphocyte differentiation; regulation of CD4-positive, alpha beta T-cell differentiation
Parent terms: is a regulation of alpha-beta T cell differentiation; is a regulation of CD4-positive, alpha-beta T cell activation
Regulates: regulates CD4-positive, alpha-beta T cell differentiation
Child terms with annotated genes: negative regulation of CD4-positive, alpha-beta T cell differentiation (2); positive regulation of CD4-positive, alpha-beta T cell differentiation (2); regulation of T-helper cell differentiation (4)
